Organism: Danio rerio
Source: Gene Ontology annotations
Aspect: molecular function
Evidence codes: IEA electronic annotation

Genes annotated directly (3):
- abcc9 (ATP binding cassette subfamily C member 9): enables, IEA
- abcc8 (ATP binding cassette subfamily C member 8): enables, IEA
- abcc8b (ATP binding cassette subfamily C member 8b): enables, IEA

GO term: sulfonylurea receptor activity
Combining with sulfonylurea, and transmitting the signal from one side of the membrane to the other to initiate a change in cell activity.
Identifier: GO:0008281
Synonyms: sulphonylurea receptor activity
Parent terms: is a transmembrane signaling receptor activity
